thioredoxin-dependent peroxiredoxin activity
Xenopus tropicalis, Gene Ontology annotations

Catalysis of the reaction: [thioredoxin]-dithiol + a hydroperoxide = [thioredoxin]-disulfide + an alcohol + H2O.

Identifier: GO:0140824
Parent terms: is a peroxiredoxin activity
Child terms with annotated genes: thioredoxin peroxidase activity (5)
Aspect: molecular function
Evidence codes: IEA electronic annotation

Genes annotated directly: enables, IEA (5):
prdx1, prdx2, prdx3, prdx4, prdx5
